cebpgamma
Homo sapiens, Harmonizome dataset GeneRIF Biological Term Annotations

Set type: biological term
Association: gene-biological term associations from literature-supported statements describing functions of genes
Measurement: association by literature curation

Genes (8):
- CCL5 (C-C motif chemokine ligand 5)
- NCOA3 (nuclear receptor coactivator 3)
- AKT1 (AKT serine/threonine kinase 1)
- MAPK14 (mitogen-activated protein kinase 14)
- FOXM1 (forkhead box M1)
- EGFR (epidermal growth factor receptor)
- CEBPA (CCAAT enhancer binding protein alpha)
- CEBPG (CCAAT enhancer binding protein gamma)
